Organism: Homo sapiens
Source: Enrichr library DisGeNET
Set type: genes associated with a disease
Resource: https://www.disgenet.org

Genes (77):
SEPTIN9, ADA, APOE, AREG, ARHGEF2, ARMH1, BCL2, CCDC6, CCL11, CCL2, CCL22, CD247, CD5, CDKN2A, CEACAM5, COL18A1, CSF2, CXCL11, CXCL12, CXCL8, DLEU1, EBNA1BP2, EGFR, ESM1, ESR1,
ETV4, FGF2, FOXP3, FSTL1, IFNG, IL17A, IL2, IL2RA, IL6, IL9, ISG20, KDR, KIF5B, KRAS, KRT20, LANCL1, MAPK1, MDK, MGMT, MIR198, MIR93, MMP9, MS4A1, MUC1, MUC2,
MUC5AC, MYC, NKX2-1, OAT, PLAU, PLEKHB1, PSMD7, PTHLH, PTK2B, RABEPK, RAC1, RARB, RASSF1, RET, RPSA, SHOX2, SLC2A1, ST2, TERT, TIMP2, TLR1, TLR8, TNF, TP63, VEGFA,
WIF1, XIAP

Gene list: Pleural Effusion, Malignant
